Organism: Homo sapiens
Source: Enrichr library ChEA 2022
Set type: target genes near binding peaks of a transcription factor in ChIP experiments
Resource: https://maayanlab.cloud/chea3/

Genes (1590):
AASS, ABCA9, ABCB9, ABCC12, ABCC8, ABCF2, ABI2, ABLIM3, ACACB, ACAD11, ACER3, ACLY, ACO2, ACOT1, ACSF2, ACSL6, ACSS2, ACTR1B, ADAMTS2, ADAMTS3, ADAMTS5, ADAP2, ADCY2, ADCYAP1R1, ADH1B,
ADH5, ADK, ADRM1, AEBP1, AFF2, AFG3L2, AGBL5, AGPAT3, AGXT, AIF1, AIFM2, AKAP3, AKIRIN1, AKR1C4, AKR7A3, ALDH1B1, ALDH1L1, ALDH2, ALDH3B1, ALDH9A1, ALG1L2, ALKBH7, ALOX12, ALPI, ALPK2,
AMN, ANGPT4, ANGPTL2, ANKDD1A, ANKH, ANKRD18A, ANKRD33, ANKRD36, ANKRD36B, ANPEP, ANXA11, ANXA7, AOAH, AP2B1, AP3S1, APBB1IP, APBB2, APCDD1, APEH, APH1A, APH1B, APLNR, APOBEC3C, APOC1, APOH,
APOLD1, APTX, AQP10, AQP5, ARAP2, ARFGAP3, ARHGAP31, ARHGAP8, ARHGEF18, ARHGEF37, ARIH2, ARL8A, ARMC6, ARMC9, ARMCX1, ASAH1, ASB10, ASB8, ASRGL1, ASTE1, ASZ1, ATE1, ATG16L2, ATMIN, ATOH7,
ATP10D, ATP13A3, ATP2B1, ATP2B4, ATP2C2, ATP6V0E1, ATP6V1H, ATRIP, ATXN1L, AURKAIP1, B4GALNT1, B4GALT4, BACE2, BAG3, BAHD1, BAIAP3, BANF1, BANK1, BAP1, BARHL1, BARX1, BATF, BATF3, BBS5, BCHE,
BCKDK, BCL10, BCL2L13, BCL3, BEST3, BICD1, BID, BLK, BMP2K, BMP3, BMP8B, BMPER, BNC1, BNIP1, BNIP3, BNIP3L, BRCA2, BRPF3, BRS3, BRSK1, BRWD1, BSN, BSPRY, BST2, BTN3A1,
BUB3, BZW1, C1QL2, C1QTNF1, C1R, C5, CA5A, CABP4, CABYR, CACNA2D2, CACYBP, CADPS2, CALCRL, CAMTA1, CAPN11, CAPN13, CAPN2, CAPN5, CAPN7, CAPS, CAPSL, CARD11, CARD14, CARD8, CASK,
CBFA2T2, CBS, CBX4, CBX5, CCDC102B, CCDC110, CCDC120, CCDC121, CCDC138, CCDC149, CCDC158, CCDC160, CCDC24, CCDC47, CCDC60, CCDC71, CCDC82, CCDC87, CCHCR1, CCL15, CCL16, CCL17, CCL22, CCL27, CCNB1IP1,
CCNF, CCNG1, CCR10, CCR9, CD101, CD1D, CD207, CD244, CD27, CD52, CD70, CD79A, CDC20, CDC42EP1, CDC42EP5, CDC6, CDC7, CDCA2, CDH26, CDK18, CDR2L, CDX1, CEACAM5, CELA1, CELA2B,
CELA3B, CELF6, CELSR3, CEP70, CFAP144, CGREF1, CH25H, CHADL, CHD1, CHIA, CHKA, CHMP4C, CHN2, CHPF2, CHPT1, CHRM5, CHRNB1, CIAPIN1, CIB4, CIDEC, CIRBP, CISH, CLASP1, CLCA2, CLCN7,
CLDN6, CLEC18A, CLEC2B, CLEC2L, CLEC7A, CLEC9A, CLGN, CLIC2, CLINT1, CLIP2, CLIP4, CLN6, CLPS, CLPX, CNNM2, CNOT6L, CNP, COL27A1, COL6A6, COLEC10, COMMD5, COMMD7, COPS5, COTL1, COX10,
COX16, COX8A, CPSF3, CPSF4L, CPT1C, CPVL, CPXM2, CR1, CRTAC1, CRYBB1, CSDC2, CSE1L, CSF1R, CSGALNACT1, CSGALNACT2, CSK, CSN1S1, CSNK1G3, CSPG5, CSRNP2, CSRNP3, CST2, CST8, CST9, CSTB,
CSTF1, CSTF2T, CT45A2, CT45A5, CTAGE4, CTRL, CTTN, CTXN3, CUL9, CUX1, CXCL1, CXCL5, CXCR4, CYB5A, CYB5B, CYBRD1, CYGB, CYP20A1, CYP2J2, CYP2W1, CYP3A4, CYTH3, CYTH4, DAB1, DAG1,
DAPP1, DAXX, DCAF6, DCAF8, DCAKD, DCST1, DDC, DDO, DDTL, DDX4, DDX42, DDX50, DDX54, DECR2, DEFA3, DEFB118, DENND4A, DEPDC4, DERA, DFFB, DHTKD1, DHX32, DHX33, DIDO1, DKK3,
DLGAP4, DMC1, DMKN, DNAH10, DNAH17, DNAH5, DNAJA2, DNAJA4, DNAJB13, DNAJB5, DNAJC10, DNAJC15, DNAJC7, DNMT3A, DNMT3B, DOCK2, DOCK3, DOCK7, DOHH, DOK1, DOLK, DPP9, DPPA5, DPY30, DSE,
DSN1, DST, DSTN, DSTYK, DTNB, DTYMK, DUOXA2, DUSP1, DUSP4, DUSP9, DUT, DZIP1, E2F2, E2F8, ECHDC2, EDA, EDNRB, EEF1A2, EEF1G, EFCAB9, EFEMP2, EFNA1, EFNB2, EGFR, EGR2,
EHD1, EIF1AX, EIF3B, EIF3J, EIF4EBP2, EIF4EBP3, EIF4G2, EIF4H, EIF5, ELF2, ELK4, ELP3, EMILIN3, EML5, EMX1, ENDOG, ENGASE, ENPP7, ENTPD5, EP300, EPB41L1, EPHX1, EPN2, EPOR, EPPK1,
EPS8L2, EPSTI1, EPX, ERBB3, ERLEC1, ERP29, ESM1, ESRRA, ETV3, EXD2, EXOC3L2, EXOC6B, EXOSC2, EXOSC4, EYA1, EZH2, F11, F2RL3, FABP1, FAIM, FAM131A, FAM131B, FAM133B, FAM181B, FAM186A,
FAM32A, FAM43A, FBF1, FBXL22, FBXL5, FBXO22, FBXO31, FBXO9, FBXW5, FCGR3B, FCN3, FCRLA, FDXR, FFAR1, FGF1, FGF7, FGF9, FGL2, FIS1, FITM1, FKRP, FLT1, FMNL1, FMO3, FNBP4,
FNIP1, FOSL2, FOXA2, FOXD3, FOXN1, FOXP2, FPR3, FRAT2, FREM2, FSD2, FSTL4, FTHL17, FTO, FUCA2, FUT7, FXYD5, GABARAPL2, GABPA, GABRA5, GABRG3, GADL1, GALNTL6, GALR3, GAMT, GAS2L1,
GATAD2A, GCNT3, GDF5, GDPD4, GEMIN5, GEMIN6, GFI1B, GFRAL, GH1, GH2, GHITM, GIGYF1, GIMAP2, GIMAP5, GIMAP6, GINS1, GIPC2, GJB6, GJC3, GLCE, GLS, GLYATL1, GLYCTK, GMEB2, GMFB,
GNAQ, GNAT1, GNAT2, GNAZ, GNB1, GNB2, GNG7, GNPDA1, GOLT1A, GP1BA, GP6, GPAM, GPATCH2, GPHA2, GPHN, GPM6A, GPN2, GPR101, GPR137C, GPR139, GPR171, GPR65, GPR87, GPRC5A, GPSM1,
GRB2, GREM2, GRHL3, GRIK3, GRIK4, GRIPAP1, GRPEL2, GSTT2B, GSX1, GTF2F1, GTF2H5, GTPBP3, GTPBP6, GTPBP8, GUCY2D, GZMA, GZMB, GZMK, HAS3, HCN3, HDGF, HEG1, HES2, HES6, HESX1,
HEXB, HHIPL2, HIBADH, HIF3A, HK2, HLA-DMA, HLA-DPA1, HLX, HMGA1, HMGCL, HNRNPM, HOMEZ, HOXA2, HOXB6, HOXC10, HOXC5, HOXC8, HPGDS, HPN, HRAS, HS3ST2, HS3ST5, HS3ST6, HSBP1, HSD17B11,
HSD17B7, HSPA12B, HSPA1L, HSPA5, HTR1D, HTR2C, HTR7, HUNK, IER3IP1, IER5L, IFI27L1, IFIT3, IFRD2, IFT172, IGDCC3, IGF2BP3, IGSF11, IL12B, IL13RA1, IL1RAPL1, IL3, ILDR1, IMMP2L, INHA, INMT,
INPP5A, INPP5B, INTS8, IQUB, IRGM, IRX2, ISG15, ISOC2, ITGA8, ITGAD, ITGB1BP1, ITGB4, ITIH1, ITPK1, JUN, KALRN, KANK1, KAZALD1, KCNAB1, KCND3, KCNF1, KCNG1, KCNG3, KCNJ2, KCNK18,
KCNK4, KCNMB1, KCTD11, KCTD13, KCTD20, KCTD8, KDELR3, KDM2B, KDM5B, KIAA1217, KIAA1549, KIAA1671, KIDINS220, KIF16B, KIF23, KIF3C, KIFC2, KIR3DL3, KLF10, KLHL17, KLHL27, KLK14, KLK4, KLKB1, KLRB1,
KRABD2, KRCC1, KRI1, KRR1, KRT10, KRT28, KRT32, KRT36, KRT6B, KRT7, KRT8, KRT81, KRT83, KRTAP1-3, KRTAP10-10, KRTAP10-11, KRTAP10-4, KRTAP10-6, KRTAP10-8, KRTAP11-1, KRTAP13-3, KRTAP4-2, KRTAP5-2, KRTAP5-3, L1TD1,
LACRT, LACTB, LAGE3, LAMB1, LCE1A, LCE1D, LCE1E, LCE2C, LCE5A, LCE6A, LCN1, LDB2, LDB3, LEUTX, LGALS1, LGALS13, LGALS3BP, LHB, LHFPL2, LHX8, LIMS1, LIPF, LIPN, LMTK2, LMX1A,
LPAR2, LPCAT4, LRP4, LRPAP1, LRRC1, LRRC17, LRRC20, LRRC25, LRRC41, LRRC8C, LRRC8D, LRRIQ4, LRRN3, LRTM1, LTBR, LTC4S, LTV1, LY96, LYAR, LYL1, LYNX1, LYZL6, LZTR1, M6PR, MAEL,
MAGOH, MANEAL, MAP1LC3A, MAP1LC3C, MAP2K4, MAP2K6, MAP4K3, MAP6D1, MAP7D1, MAPK1IP1L, MAPK9, MAPKAPK2, MAPRE3, MAS1L, MAT2B, MATN1, MATN3, MATR3, MAX, MB, MBD1, MBD3L2, MBD3L4, MCC, MCF2L2,
MCM5, MCOLN1, MCRS1, MDFI, MDN1, MED10, MED26, MED31, MEPE, METTL2A, MEX3D, MFAP3L, MFAP4, MGAT1, MGAT4A, MGAT4B, MGAT5B, MGST3, MICA, MKNK2, MKRN1, MLXIP, MME, MMGT1, MMRN2,
MN1, MOBP, MOCS3, MOV10, MPHOSPH6, MPI, MRFAP1L1, MRGPRD, MRGPRF, MRGPRX1, MRI1, MRPL11, MRPL24, MRPL38, MRPL39, MRPL43, MRRF, MS4A1, MS4A10, MSGN1, MSH5, MSI1, MSRA, MSX2, MTFMT,
MTFR1, MTHFD2, MTHFS, MTMR6, MTR, MUC2, MUSK, MX1, MXD4, MYBPHL, MYCBP, MYCT1, MYEF2, MYH9, MYL12A, MYL2, MYL9, MYLIP, MYLK3, MYO18A, MYO5C, MYO7A, MYO9A, MYPN, MYRIP,
NACAD, NACC2, NAIF1, NANOS1, NANOS3, NAPEPLD, NAV2, NBAS, NCAN, NCAPG, NCKAP1L, NCKAP5, NCKAP5L, NCOA2, NCOA3, NCR1, NDRG1, NDRG4, NDST1, NDUFA2, NDUFA3, NDUFAB1, NDUFS8, NEGR1, NEIL2,
NEK10, NEK6, NELL1, NFATC4, NFE2L1, NFRKB, NFU1, NFX1, NHERF1, NHERF2, NIPSNAP1, NMUR2, NNAT, NNT, NOL4, NOL7, NOSTRIN, NOTO, NOX1, NPAS2, NPBWR1, NPC1, NPEPPS, NPL, NPNT,
NPR2, NPTX1, NPTX2, NRF1, NRSN1, NT5C1A, NTNG1, NTNG2, NUBPL, NUDT10, NUMA1, NUMB, NUP133, NUP214, NUP88, NUP98, NVL, NXF2, NXT1, OASL, OCM2, OGFOD2, OMD, OMP, OPN1SW,
OPN3, OPTN, OR10G9, OR10Q1, OR10R2, OR11H1, OR11H12, OR1B1, OR1J2, OR1L4, OR1L8, OR1N1, OR2A14, OR2B2, OR2D2, OR2J2, OR2Y1, OR3A3, OR4C11, OR4C6, OR4Q3, OR51A4, OR51F2, OR52D1, OR52I1,
OR5L2, OR5V1, OR6C1, OR6N1, OR7G1, OR7G2, OR8B3, OR8G5, OR8I2, OR8S1, OR8U8, OR9A2, OR9Q1, OTOF, OTOP3, OTOS, OTUB1, OTUB2, OVGP1, OXR1, PACS1, PAK2, PANK2, PAQR5, PAQR8,
PARP10, PATE2, PAWR, PBX1, PBX2, PBX3, PCBD1, PCBP4, PCDH12, PCDHAC2, PCDHGA2, PCDHGA6, PCDHGB1, PCGF1, PCIF1, PCLO, PCSK1, PDCD6, PDE3A, PDE8B, PDLIM7, PDXK, PDZRN3, PEX26, PEX5,
PFKL, PGBD5, PGLS, PGM2L1, PGPEP1, PGS1, PHACTR1, PHC1, PHC2, PHF19, PHF20, PHF21B, PHF3, PHGDH, PHKG1, PHLDB1, PHTF2, PI4K2A, PIGB, PIGR, PIH1D2, PIK3CD, PIK3IP1, PIK3R5, PILRB,
PIP, PIP5K1A, PIRT, PIWIL2, PKHD1L1, PLA2G2C, PLCD4, PLCH2, PLD5, PLEKHH2, PLIN2, PLK3, PLS3, PLSCR2, PLXNA3, PMVK, PNPLA6, PNRC2, POLA2, POLH, POLR1B, POMGNT1, POMT2, POP7, POPDC2,
POR, POU2F2, PPARGC1A, PPCS, PPIAL4G, PPIC, PPP1R12B, PPP1R13B, PPP1R14B, PPP1R1A, PPP1R3D, PPP3CB, PRC1, PRCC, PRDM14, PRDX3, PRH1, PRKAA1, PRKD1, PRM2, PRNP, PROCR, PROZ, PRPF31, PRPSAP2,
PRR15, PRSS21, PSD2, PSEN2, PSG2, PSG5, PSIP1, PSMA4, PSMB2, PTCH2, PTCHD3, PTGER2, PTGES2, PTGFRN, PTK2, PTN, PTPN23, PTPRE, PTPRN, PTPRU, PTPRZ1, PTRH1, PTRH2, PUM2, PUS7,
PVR, PWP1, PXN, PYGL, QRICH1, QRICH2, RAB15, RAB3A, RAB5B, RAB9A, RABEPK, RABL3, RAD23B, RAD51AP2, RAET1L, RALGDS, RAMP1, RANBP3, RAP1A, RAP2B, RAPGEF2, RASAL2, RASD2, RASSF2, RAVER1,
RBBP5, RBCK1, RBM20, RBM33, RBM44, RBPJL, RCCD1, RCOR2, RDH8, RECQL4, RELN, REST, REXO2, RFPL2, RFX4, RGMA, RGPD8, RGS18, RGS7, RHBG, RHOT2, RIC3, RILPL1, RIMS4, RLBP1,
RNASE13, RNASE4, RNASEH1, RND3, RNF123, RNF133, RNF144A, RNF145, RNF157, RNF207, RNF213, RNF4, RNF43, RNPEPL1, ROBO4, RPA3, RPGR, RPH3AL, RPL28, RPL29, RPL31, RPL8, RPLP0, RPP25, RPRD2,
RPS10, RPS27L, RPS29, RRM2B, RRP9, RSBN1L, RTF1, RTN2, RTN4, RUNX3, RUSC2, S100A11, S1PR1, SAAL1, SACM1L, SAMHD1, SAP130, SASH1, SCAND1, SCGB1D1, SCN10A, SCN2B, SDC2, SDK1, SEC23B,
SECISBP2, SEMA3E, SEMA3F, SEMA6C, SEPSECS, SERPINA6, SERPINA9, SERPINB9, SERPINC1, SESN3, SETD1A, SF3A3, SF3B1, SFN, SH2D3C, SH3GL3, SH3TC1, SHC1, SHISA5, SHKBP1, SIGLEC1, SIGMAR1, SIN3A, SIRAL1, SIRPA,
SKIL, SLAMF7, SLBP, SLC12A8, SLC12A9, SLC15A1, SLC16A6, SLC17A1, SLC20A2, SLC24A2, SLC25A23, SLC25A38, SLC25A42, SLC25A45, SLC26A5, SLC27A2, SLC2A1, SLC2A2, SLC30A4, SLC35B3, SLC35C1, SLC38A1, SLC38A8, SLC38A9, SLC3A1,
SLC46A2, SLC4A1, SLC5A3, SLC61A1, SLC6A19, SLC6A3, SLC7A13, SLC9A3, SLC9A6, SLC9A8, SLFN12, SLITRK3, SLMAP, SMAD1, SMAD2, SMAD4, SMARCD2, SMO, SMPDL3B, SNAP25, SNCB, SNF8, SNIP1, SNRNP200, SNTA1,
SNX17, SNX20, SNX27, SNX30, SNX4, SNX5, SNX9, SOCS6, SORCS3, SOX17, SOX9, SPAG7, SPC25, SPCS1, SPDEF, SPDYA, SPDYE3, SPHK2, SPINK2, SPIRE1, SPOCK2, SPRR2B, SPRR2F, SPRR3, SPRR4,
SPTBN1, SRC, SRGAP1, SRGAP3, SRI, SRP19, SSH3, ST3GAL3, ST6GALNAC1, ST6GALNAC2, ST7, ST8SIA3, STAT4, STIP1, STK3, STK32C, STK4, STOM, STON1, STRAP, STRBP, STX5, STXBP3, STYK1, SUDS3,
SULF2, SULT4A1, SUMO2, SUN2, SVIP, SYNGAP1, SYNGR3, SYNJ2, SYPL1, SYT12, SYT5, SYT6, SYT8, SYVN1, TAB1, TADA2B, TAF13, TAF15, TAF1B, TAPBPL, TARP, TAS2R19, TAX1BP1, TBC1D12, TBC1D13,
TBC1D3G, TBC1D3H, TBCA, TBCC, TBPL1, TBX2, TBX20, TBX6, TBXA2R, TCERG1L, TCF20, TCF21, TCF3, TCF4, TCF7L1, TCP11L2, TDRD5, TEX101, TFR2, TGFBI, TGIF2, THOC7, TIGD3, TIMM9, TJP3,
TK1, TMBIM1, TMC8, TMCC2, TMEM11, TMEM176A, TMEM184A, TMEM186, TMEM198, TMEM200B, TMEM205, TMEM214, TMEM219, TMEM220, TMEM223, TMEM231, TMEM25, TMEM37, TMEM43, TMEM61, TMEM70, TMEM74, TMEM86B, TMEM89, TMOD4,
TMPRSS12, TMPRSS6, TMTC1, TNF, TNFRSF8, TNKS2, TNNT3, TNP2, TOM1L1, TOX2, TP53I11, TP53INP2, TPI1, TPM1, TPO, TPPP, TPSB2, TPST2, TRAF3IP2, TRAF4, TRAPPC4, TRH, TRIM56, TRIM69, TRIM8,
TRIML1, TRIP13, TRMT112, TRMT61A, TRPC4AP, TRPC7, TSEN54, TSKS, TSLIG1, TSPAN1, TSPAN33, TTBK1, TTC23L, TTC36, TTC7B, TTL, TTPA, TTYH2, TUB, TUBA8, TUBB1, TUBB2A, TUBB2B, TUFM, TUFT1,
TULP2, TXK, TXLNA, TXN, TXNDC8, TYRP1, U2AF1, UBA2, UBA3, UBA7, UBE2E3, UBE2F, UBE2G2, UBE2H, UBE2I, UBE2M, UBE3C, UBIAD1, UBN2, UBQLN3, UBR4, UBXN2B, UFSP2, UGT1A6, UGT2A3,
ULBP3, UMODL1, UNC119, UNC13D, UNC5A, UNCX, UPB1, UROD, USP1, USP19, USP3, USP37, USP6NL, UTS2, VANGL1, VAPB, VASP, VAT1, VAV1, VDAC3, VKORC1L1, VPREB1, VPS16, VPS28, VPS52,
VSIG1, VSIG10L, VSX1, VSX2, VWA3B, VWA5A, WARS2, WASL, WDFY3, WDHD1, WDR1, WDR24, WDR26, WDR31, WDR38, WDR5, WDR88, WEE1, WFDC10B, WFDC11, WFDC6, WIPF3, WNT16, WNT2, WNT9A,
WRAP53, WWOX, XKR3, XKR8, XPO6, XRCC1, YIF1A, YJEFN3, ZBTB12, ZBTB26, ZBTB35, ZBTB6, ZC3H11A, ZC3H12B, ZC3H13, ZC3H3, ZCCHC3, ZDHHC3, ZFAND1, ZFAND2A, ZFP1, ZFP28, ZFP64, ZMIZ2, ZMYND10,
ZNF136, ZNF157, ZNF189, ZNF197, ZNF223, ZNF226, ZNF280A, ZNF324B, ZNF345, ZNF354A, ZNF384, ZNF423, ZNF443, ZNF449, ZNF460, ZNF470, ZNF485, ZNF510, ZNF512, ZNF528, ZNF532, ZNF584, ZNF609, ZNF616, ZNF622,
ZNF653, ZNF699, ZNF707, ZNF721, ZNF75D, ZNF77, ZNF79, ZNF831, ZNF853, ZNFX1, ZP4, ZPBP2, ZRANB1, ZSWIM6, ZWILCH

Set: SOX2 21211035 ChIP-Seq LN229 Human
Study: PMID:21211035
